Gene list: serpina3
Species: Homo sapiens
Database: Harmonizome dataset GeneRIF Biological Term Annotations
Description: serpin peptidase inhibitor, clade A (alpha-1 antiproteinase, antitrypsin), member 3. The protein encoded by this gene is a plasma protease inhibitor and member of the serine protease inhibitor class. Polymorphisms in this protein appear to be tissue specific and influence protease targeting. Variations in this protein's sequence have been implicated in Alzheimer's disease, and deficiency of this protein has been associated with liver disease. Mutations have been identified in patients with Parkinson disease and chronic obstructive pulmonary disease. [provided by RefSeq, Jul 2008] (NCBI Entrez Gene Database, 12)
Set type: biological term
Association: gene-biological term associations from literature-supported statements describing functions of genes
Measurement: association by literature curation

Genes (8):
- APOE (apolipoprotein E)
- IL10 (interleukin 10)
- TNF (tumor necrosis factor)
- IFNG (interferon gamma)
- NR4A1 (nuclear receptor subfamily 4 group A member 1)
- HMGCR (3-hydroxy-3-methylglutaryl-CoA reductase)
- SERPINA3 (serpin family A member 3)
- IL6 (interleukin 6)
